Organism: Rattus norvegicus
Source: Rat Genome Database disease ontology annotations
Evidence codes: ISO sequence orthology; ISS sequence or structural similarity

Genes annotated directly (12):
- Mars1 (methionyl-tRNA synthetase 1): ISO from ClinVar
- Defb5 (defensin beta 5): ISO PMID:17000097
- Ccl4 (C-C motif chemokine ligand 4): ISO PMID:19046553
- Sftpb (surfactant protein B): ISO PMID:12612307; ISO PMID:16042774; ISO PMID:7654386
- Sftpc (surfactant protein C): ISO from ClinVar PMID:25741868
- Defb1 (defensin beta 1): ISO PMID:17000097
- Abca3 (ATP binding cassette subfamily A member 3): ISS from MouseDO
- Csf2 (colony stimulating factor 2): ISO PMID:11179134; ISO PMID:21478218; ISO PMID:9763547; 1 more
- Csf2ra (colony stimulating factor 2 receptor subunit alpha): ISO from CTD PMID:29484482; ISS from MouseDO
- Sftpa1 (surfactant protein A1): ISO PMID:7654386; ISO PMID:8652189 | severity, ISO PMID:12612307
- Defb4 (defensin beta 4): ISO PMID:17000097
- Sftpd (surfactant protein D): ISO PMID:16849999; ISO PMID:19046553

Further genes annotated to more specific terms (4):
- Csf2rb (colony stimulating factor 2 receptor subunit beta)
- F8 (coagulation factor VIII)
- Rab5b (RAB5B, member RAS oncogene family)
- Ush2a (usherin)

Disease: pulmonary alveolar proteinosis
A lung disease that is characterized by abnormal accumulation of surfactant occurs within the alveoli, interfering with gas exchange.
Identifier: DOID:12120
Synonyms: Pulmonary Alveolar Proteinoses
Parent terms: is a lung disease
Child terms with annotated genes: Congenital Deficiency of Pulmonary Surfactant Protein B (1); Congenital Pulmonary Alveolar Proteinosis (8)
